Compounds and their targets, Probes & Drugs
Organism: Homo sapiens

PD172915: CRBN (biochemical pActivity 9.35; cellular pActivity 9.35)
cmp23: CRBN (cellular pActivity 10.0); IKZF3 (cellular pActivity 10.0)
cmp71: CRBN (cellular pActivity 10.0); IKZF3 (cellular pActivity 10.0)
cmp68: CRBN (cellular pActivity 10.0); IKZF3 (cellular pActivity 10.0)
cmp70: CRBN (cellular pActivity 10.0); IKZF3 (cellular pActivity 10.0)
cmp15: CRBN (cellular pActivity 10.0); IKZF3 (cellular pActivity 10.0)
cmp19: CRBN (cellular pActivity 10.0); IKZF3 (cellular pActivity 10.0)
cmp14: CRBN (cellular pActivity 10.0); IKZF3 (cellular pActivity 10.0)
cmp21: CRBN (cellular pActivity 10.0); IKZF3 (cellular pActivity 10.0)
CPD-2380: CRBN (cellular pActivity 4.64)
PD172707: CRBN (cellular pActivity 4.68)
PD142006: CRBN (cellular pActivity 4.69)
KMG-1068: CRBN (cellular pActivity 4.94); GSPT1 (cellular pActivity 4.94)
BJG-02-095: CRBN (cellular pActivity 5.0)
RNC-FLT3: CRBN (cellular pActivity 5.0)
PD142831: CRBN (cellular pActivity 5.1); BTK (cellular pActivity 6.13)
JB170: CRBN (cellular pActivity 5.16); AURKA (degrader; biochemical pActivity 6.87; cellular pActivity 6.99)
PTD13: CRBN (cellular pActivity 5.16); BTK (biochemical pActivity 9.07; cellular pActivity 6.5)
PD142005: CRBN (cellular pActivity 5.24)
PTD15: CRBN (cellular pActivity 5.3); BTK (biochemical pActivity 6.97; cellular pActivity 6.46)
EM12-SO2-T: CRBN (cellular pActivity 5.37)
BJG-03-144: CRBN (cellular pActivity 5.43)
EM12-SO2Pyr(4-Me): CRBN (cellular pActivity 5.43)
PD142817: CRBN (cellular pActivity 5.44); BTK (cellular pActivity 7.1)
PD142815: CRBN (cellular pActivity 5.49); BTK (cellular pActivity 7.13)
PD142811: CRBN (cellular pActivity 5.51); BTK (cellular pActivity 6.86)
PROTAC BTK Degrader-2: CRBN (cellular pActivity 5.52); BTK (cellular pActivity 7.43)
PD142819: CRBN (cellular pActivity 5.57); BTK (cellular pActivity 7.1)
TD-033: CRBN (cellular pActivity 5.59)
JMF4605: CRBN (cellular pActivity 5.59)
PD142821: CRBN (cellular pActivity 5.6); BTK (cellular pActivity 7.15)
EM12-SO2Pyr(4-F): CRBN (cellular pActivity 5.63)
PD173237: CRBN (cellular pActivity 5.64); JAK2 (cellular pActivity 5.64)
CFT-1297: CRBN (cellular pActivity 5.68); BRD4 (cellular pActivity 7.77)
JMF4590: CRBN (cellular pActivity 5.75)
RNC-1: CRBN (cellular pActivity 5.76); BTK (cellular pActivity 7.12)
PD142001: CRBN (cellular pActivity 5.79)
EM12-SO2Pyr(3-F): CRBN (cellular pActivity 5.79)
PD172703: CRBN (cellular pActivity 5.8)
IRC-FLT3: CRBN (cellular pActivity 5.82)
